Disease: nephrotic syndrome type 3
Species: Danio rerio
Database: Alliance of Genome Resources disease annotations
Description: A familial nephrotic syndrome characterized by early childhood onset, steroid restance and diffuse mesangial sclerosis in most patients that has material basis in homozygous or compound heterozygous mutation in the PLCE1 gene on chromosome 10q23.
Identifier: DOID:0080382
Synonyms: early-onset nephrotic syndrome type 3; NPHS3; PLCE1-related condition
Parent terms: is a autosomal recessive disease; is a familial nephrotic syndrome
Evidence codes: IEA electronic annotation

Associated genes (1):
- plce1 (phospholipase C, epsilon 1): implicated via orthology, IEA based on PLCE1 (Hsa)
